Organism: Mus musculus
Source: miEAA, miRTarBase mature

microRNAs (2):
mmu-miR-34b-5p mmu-miR-7b-5p

microRNA set: Aplp1
